cellular response to radiation
Mus musculus, Gene Ontology annotations

Any process that results in a change in state or activity of a cell (in terms of movement, secretion, enzyme production, gene expression, etc.) as a result of an electromagnetic radiation stimulus. Electromagnetic radiation is a propagating wave in space with electric and magnetic components. These components oscillate at right angles to each other and to the direction of propagation.

Identifier: GO:0071478
Synonyms: cellular response to electromagnetic radiation stimulus; cellular response to radiation stimulus
Parent terms: is a response to radiation; is a cellular response to abiotic stimulus
Child terms with annotated genes: cellular response to ionizing radiation (76); cellular response to light stimulus (119)
Aspect: biological process
Evidence codes: IMP mutant phenotype; ISO sequence orthology; ISS sequence or structural similarity

Genes annotated directly (4):
- Hsf1 (heat shock factor 1): involved in, ISO
- Mtch2 (mitochondrial carrier 2): acts upstream of or within, IMP (occurs in hematopoietic stem cell) PMID:26219591
- Nscme3l (NSE3 homolog, SMC5-SMC6 complex component like): involved in, ISO
- Nsmce3 (NSE3 homolog, SMC5-SMC6 complex component): involved in, ISS; ISO

Further genes annotated to more specific terms (180):
Ints7, Lcn2, Rbx1, Usp28, Ercc1, Lig4, Tgfb1, Eef1d, Actr5, Mfap4, Brcc3dc, Wrn, Pik3r1, Xpa, Rhbdd1, H2ac25, Ccnd2, Egr1, Gnat1, Dsg1c, Kdm4d, Mettl3, Map2k6, Zmpste24, Map3k20,
Xrcc5, Tspyl5, Tnf, Pbk, Opn1mw, Brca1, Ino80, Ptprk, Ruvbl2, Noc2l, Hyal2, Trp53, Ifi207, Nfatc4, Mmp3, Trp53inp1, Trex1, Mapk11, Npm1, Blm, Opn5, Slc24a2, Hyal1, Tlk2, Crip1,
Rnf4, Brca2, Yy1, Rrh, Yap1, Timp1, Gadd45a, Trpm1, Prap1, Pde6c, Pierce1, E2f4, H2ax, Elk1, Gnb3, Spidr, Poli, Rad1, Clock, Grb2, Rp1, Cdkn1a, Mapk14, Polh, Ddias,
Xpc, Fbxw7, Tmem161a, Polk, Tmem109, Pold1, Pcp2, Dhx36, Nipbl, Rhob, Zbtb1, Mme, Sfrp2, Prkcd, Cdkn2a, Gtf2h5, Atm, Tank, Mapk9, Parp1, Fbxo4, Rbl2, Eif2s1, Bbc3, Rpgr,
Ei24, Gnb5, Pold3, Slc24a4, Mapk13, Ect2, Rad9b, Opn3, Mmp2, Cul4b, Cnot12, Rad51ap1, Rgr, Swi5, Nlrp1a, Hyal3, Bak1, Smpd1, Sirt1, Ep300, Opn4, Gpr88, Triap1, Mdm2, Stk11,
Cul4a, Ppid, Brcc3, Cryab, Sde2, Rnf168, Gpr52, Bcl2l1, Xrcc6, Sfrp1, Rhno1, Crebbp, Cyba, Mc1r, Ddb2, Opn1sw, Rpl26, Fignl1, Snai2, Nucks1, Casp9, Bard1, Hras, Cops9, Bax,
Nedd4, Atr, Rgs9, Hus1, Kdm1a, Bmf, Aurkb, Ercc4, Babam2, Rho, Ddb1, Crb1, Dsg1a, Nlrp1b, Dsg1b, Chek2, Rad9a, Mmp1b, Akt2, Map2k3, Rad51, Gnat2, Net1, Itgb6, Eif2ak4,
Cers1, Mmp9, Aqp1, Pcna, N4bp1
